Organism: Dictyostelium discoideum
Source: Gene Ontology annotations
Aspect: biological process
Evidence codes: IEA electronic annotation

Genes annotated directly: involved in, IEA (13):
- DDB_G0270330 (hypothetical protein)
- DDB_G0270366 (hypothetical protein)
- DDB_G0277083 (N-terminal delta endotoxin domain-containing protein)
- DDB_G0277097 (hypothetical protein)
- DDB_G0279523 (hypothetical protein)
- DDB_G0282121 (hypothetical protein)
- DDB_G0283125 (N-terminal delta endotoxin domain-containing protein)
- DDB_G0283729 (hypothetical protein)
- DDB_G0289249 (hypothetical protein)
- DDB_G0289731 (N-terminal delta endotoxin domain-containing protein)
- DDB_G0293578 (hypothetical protein)
- prtA (proteosomal alpha-subunit M3)
- prtB (proteosomal alpha-subunit 7-1)

Further genes annotated to more specific terms (1):
- DDB_G0279823 (hypothetical protein)

GO term: modulation of process of another organism
A process in which an organism effects a change in a biological process in another organism.
Identifier: GO:0035821
Synonyms: modification of morphology or physiology of other organism; modulation of process of other organism
Parent terms: is a biological process involved in interspecies interaction between organisms
Child terms with annotated genes: host-mediated perturbation of symbiont process (1)
